FAM135A
Homo sapiens, miEAA, NPInter precursor

microRNAs (4):
- hsa-mir-107
- hsa-mir-30c-1
- hsa-mir-6766
- hsa-mir-6838
